# mmu-miR-3101

Organism: Mus musculus
Source: Enrichr library TargetScan microRNA 2017
Set type: predicted targets of a microRNA
Resource: http://www.targetscan.org/

Genes (1311):
Atl1, Rnf138, mt-Tp, Pdx1, Htr1f, Nfatc2ip, Dnajc27, Acot13, Rap1gds1, Asph, Adgrf2, Ebag9, Tpm3, Kctd6, Grhl2, TMEM56-RWDD3, Lancl2, Wasf2, Fech, Epha5, Dync1i1, Slc40a1, Relch, Fmr1, Slc7a6,
Entrep2, Sh3gl2, Rad51d, Sbno1, Rapgef3, Nsun4, Map3k7, Zbtb10, Tmem33, Ankfy1, Dpy19l2, Gprin3, Slc1a2, Scml1, Brd1, Astn1, Gng12, Dmp1, Snrnp200, Ppp1r9a, Cd109, Ppp1r3c, Il2ra, St6gal2, Pik3ip1,
Myb, Kremen1, Fut2, Txlng, Btf3l4, Mlf1, Fam241a, Nav1, Actr1a, Hcn4, Zcchc9, Rab8b, Tax1bp3, Ccdc6, Polr2j, Csrnp3, Fam167a, Nr3c1, Kcnh8, Wdr81, Cdk5r2, Rftn2, Ilk, Myef2, Sh3d19,
Rgs6, Ggct, Rictor, Ubxn10, Vcl, Dcp2, Tiprl, Lrrc19, Rnf6, Herc4, Rnf14, Mrpl17, Rb1, Col19a1, Il10rb, Txndc5, Bcl9, Slk, Prr9, Vcam1, Tex10, Igf2bp1, Ano9, Creb1, HLA-DOA,
Zfand5, Scai, Rassf2, Smc1a, Bhlhb9, Bcdin3d, Pard3b, Nrarp, Vash2, Foxp3, Hyal1, Osbpl10, Stxbp5, Anp32a, Sirt1, Ttll4, Zfp800, Mindy2, Phrf1, Vsig1, Zfp365, Gid4, Farp1, Cep68, Akap5,
Igf2bp3, Sgk3, Abhd13, Il6st, Rgs14, Celsr1, Ppp2r1b, Dnajc24, Riok3, Sema5a, Tgfbr1, Kirrel3, Kctd15, Asz1, Mbp, Uck1, Efna5, Tesmin, Hectd3, Tead1, Atp6ap1, Spef2, Tnfsf11, Gnai2, Vps13c,
Hsf5, Rchy1, Zbtb24, Etv1, Best3, Zfp24, Klhl42, Cct8, Lrch1, Stk39, Abi2, Adamts18, Klhl31, Rnd3, Casp3, Aph1b, Patj, Fzd3, Fbn1, Zic5, Zfp148, Tns1, Ntsr2, Nexmif, Gjb3,
Asphd2, Tafa4, Slc24a4, St8sia1, Flt4, Cul3, Ddx46, Stk26, Clmn, Utrn, Mmrn2, Smarca1, Tmem35a, Bcl2, Mitf, Rbm47, Tmem52b, Cntn2, Ppp3r2, Ano1, Plekhg7-ps1, Selp, Tada2b, Pirt, Eea1,
Adam9, Cd300lg, Dgkb, C9ORF163, Ncoa1, Foxl2, Slamf1, Gpr155, Odam, Lpar5, Vma21, Zfp661, Paip1, Drc11, Atxn1, Tubb2b, Wdr26, Lrp8, Neurl1b, Slc7a1, Slc7a2, Myo5a, Tmem18, Tenm2, Lrrc59, Slc22a15,
Arid5a, Mob3b, C12ORF66, Herpud1, Fnbp1, Il36rn, Arl4a, Rundc3b, Plekho2, Bcl2l14, Zdhhc15, Nup98, Atp5mg, Ets2, Fgfr1op2, Slc37a3, Gopc, Arap3, Cd180, Nfyb, Dnaja4, C9ORF40, Syt6, Tlr7, Arx,
Ophn1, Dusp26, Zfp385c, Pld1, Snx19, Khnyn, Chmp1b, Chl1, Ubiad1, Vdr, Tbl1x, Mypop, Peli1, Fgd4, Qki, Zfp608, Srp14, PRR23C, Lmntd1, Cdh3, Clip2, TCEAL2, Lsm6, Vcpkmt, Gjc1,
Ctsc, Enpp1, Hmgcr, Cd69, Abhd12b, Tmem236, Tnpo1, Snx18, Ush1g, Ranbp6, Mmaa, Aldh1a2, Cacnb1, Msantd4, Dcun1d5, Niban1, Pex19, Glul, Card6, LINC00598, Rnf222, Tsc1, Btbd3, Rims2, Synpr,
Triqk, Cntn6, Plekhb2, Ltn1, Xpo5, Zfx, Spopl, Gdap2, Nceh1, Ptar1, Ss18l1, Amer1, Otogl, Pcdh7, Ddhd2, Abhd15, Cacna1d, Taf5l, Cped1, Tmem170b, Arsb, Gpc2, Asap2, Sting1, Zkscan7,
Cog5, Chfr, E2f7, Plpp6, Magea5, Ikzf2, Chml, Gcc2, Rsrc2, Plp2, Tkfc, Mtf1, Zkscan3, Pdgfrb, Zcchc24, Luzp1, Ywhaq, ZNF180, E2f1, Lamc3, Avpr1b, Celf1, Szrd1, Pde7a, Kbtbd12,
Dip2c, Lgals3bp, Fxn, Tmem252, Stk4, Sla, Sepsecs, Tbl1xr1, Tollip, Tmem164, Derl2, Clcn5, Lrrc8d, Atf1, Luc7l3, Bicd2, Plxna1, Sema3e, Ddx52, Yipf5, Dstyk, Ccdc14, Tmx1, Bpnt2, C6ORF120, Aldob,
Uap1, Cyb5d1, Rrp1b, Osbpl6, Ranbp10, Clock, Stat2, Pdlim5, Hvcn1, Samd12, Pikfyve, St8sia3, Angel2, Ankrd34c, Frmd7, Prkab2, STAG3L4, Rnd2, Kcnma1, Lca5, Dnmt3b, Tctn3, Pla2g5, Slc13a2, Elmod1,
Rspo1, Ntrk2, REG1A, Samtor, Rasgef1a, Rcn2, Lamp3, Ube2d2a, Pax6, Shisa9, Rbmx, Gtf3c3, Maz, Cdkal1, Rfx1, Suco, Bbip1, Megf10, Arl3, Dennd1b, Rmnd5a, Hapln3, Rab15, Hddc2, Eeig2,
Amigo3, Aadacl3, Mmp15, Atxn1l, Cnot6l, Sptbn5, Tmppe, Hs3st4, Tfap2e, Runx3, Medag, RABL2B, Pcdh17, Vangl1, Rab1a, Prr29, Aoc3, Hs6st3, Ap1g1, Rngtt, Rbm18, Sh2d5, Slc45a4, Suz12, Edem1,
Pxylp1, Abhd5, Tmbim1, Wbp2nl, Tns4, Uprt, Txndc17, Slc4a4, Ubqln1, Mrps25, Mllt3, Ndst2, Lgi4, Atosb, Gcsam, Tiparp, Rgs4, Ptpn21, Fbxw5, Rlim, Wdr59, Thsd7a, Lrrfip1, Sec62, Ppm1a,
Catsperb, Eif2ak1, Fgfr2, Syk, Ascc3, Itgav, Ubn2, CTSV, Tbc1d10c, Mesd, ZFY, Pde8b, Gna13, Pank1, Lrrc10b, Haus5, Rps24, Fbxo45, Rimkla, Sfta3, Psmc6, Krt23, Gli3, Aanat, Zdhhc17,
Rbm11, Homer1, Tmem67, Uck2, Sele, Fam13b, Myt1l, Prkcd, Met, Rbm33, Gpr173, Insig2, Maml1, Lpar3, Bdnf, Stam2, Pex11b, Olr1, Abca2, Nudcd1, Piwil4, Syncrip, Tmtc1, Taf7l, Gpr158,
Fabp4, Crnn, Adamts5, Nf2, Zfhx4, Scn2a, Ccdc97, D630045J12Rik, Adar, Hif1an, Tmed10, Rprd1a, Arhgap12, Lxn, Cdh2, Chic1, Axin2, Phex, Appbp2, Cdr2, Cyrib, Gabra4, Zc3h14, Med14, Creb3l2,
Col8a2, Acvr1c, Thumpd1, Purb, Sacs, Mob1b, Fgf1, Lmbr1, Fhip1a, Rassf8, Peak1, Ccnt2, Fpgt, Mtf2, Caprin1, Pbk, Tead3, Nr5a2, Ptprf, Cntnap3, Stx8, Nr3c2, Kcnk10, Sox5, Garin1b,
Qtman, Abcd2, Fam120c, Frmpd4, Sh2b1, Prkch, Polk, Robo2, Rpusd1, Atp13a3, Mybl2, KIAA1147, Slc26a7, Mmp14, Rabgef1, Klhl14, Zpld1, Pi4ka, Psd3, Eef1e1, Atp6v1c1, Gata6, Aff2, Csad, Xk,
Adgre5, Retreg3, Wipf2, Fcrl5, Foxk2, Tbc1d9b, Ifnlr1, Slc38a1, Ezh2, Spcs3, Rfwd3, Tbx18, Faxc, Fam149b, Stag2, Gstz1, Gosr2, Cemip, Synpo, Cdkl2, Adamtsl3, Ntaq1, Mapk1ip1l, Mbtd1, Chi3l1,
Lamb3, L2hgdh, Col23a1, Asb8, Zfp36l2, Dnajc9, Tmem232, Prpf40a, Chmp1a, Tor1aip2, Sgsh, Chst3, Mtus2, Wdtc1, Irs1, Nsd2, Commd10, Scd1, Epha7, Tmem8b, Esr1, Thsd4, Zranb1, Tnpo2, Lonrf1,
Pgr, Ednra, Hps5, Phf21a, Spred2, Pde5a, Kctd13, Btn1a1, Galc, Socs4, Bmf, Actc1, Mlh1, Marchf1, Adamts6, Trat1, C10ORF111, Zbtb38, Lin28a, Birc6, Phf8, Mat2a, Hdx, Nhej1, Ift80,
Slc7a11, Slc33a1, Rspo2, SLCO1B3, Slc26a1, Usp20, C8ORF44-SGK3, Ltbp2, Slc36a3, Ccdc191, Src, Malt1, Ctrl, Nudt11, Epha10, Tial1, Shc3, Tent2, Klf8, Gpr88, Zc3h7b, Pik3r5, Fzd4, Kif1a, Susd6,
Gtf2b, Syce3, Mims1, Slc38a10, B3galnt1, Ube2h, SPATA8, Kcnj2, Wasf1, Chst12, Ywhaz, C22ORF46, Ret, Lysmd4, Padi2, Las1l, Chst11, Amotl1, Slc8a1, Kdm7a, Desi2, Igfbp5, Ptprq, Tifa, Atp1b1,
Camk2d, Cyth4, Osgin2, Tmem41b, Ptprt, Rdh11, Ino80d, Naa30, Gtf3c4, Lrrk2, Adcy1, Plag1, Recql5, Twsg1, Sim1, REG1B, Or5m3, Phf19, Thbs2, Zfp641, Zfp518b, Sh3bgrl2, Slc25a12, Cd164, Tmem250,
Sema6d, Stk3, Rufy1, Txnrd1, Dnah14, Zfp652, Shb, Efnb2, Relt, Wrnip1, Sumo3, Cdyl, Setd6, Slc25a44, Cdh8, Unc45b, Phip, Sarnp, Pacs1, C22ORF23, Magef1, Samhd1, Ryr3, Bltp1, Hr,
Klhl18, Ireb2, Slc26a2, Snx30, N4bp2l1, Cxcr6, Cntn3, Slc16a8, Emc7, Sf3b3, Rnasel, Pou2f3, Snap91, Mvb12b, Fbxo41, Bivm, Caln1, Paqr5, Lmx1b, Evi2a, Opcml, Eps8l3, Pdpk1, Stard7, Slc25a29,
Fhdc1, Nmnat2, Vps54, Lin28b, Plekha8, Dlg2, Klhl25, HLA-DQB2, CNTNAP3B, Fktn, Rnf111, Wdr72, Syndig1l, Slc26a10, Dstn, Arhgef6, Ppp1r26, Myom2, Npffr2, Gmeb2, Trim66, Pkn2, Nf1, Rprd2, C2cd4a,
Ankra2, Prrc2b, Cert1, Camk1d, Atxn7, Phldb1, ROPN1B, Cyp39a1, Pgap1, Mtss1, Ndufb4, Cc2d2b, Krtap4-6, Rabgap1, Cers6, Flywch1, Fbxo33, Arsg, Mrps26, Has3, Man1a, Cybb, Cftr, Cyria, Bst1,
Gabra3, Ptprj, Wnt5a, Saysd1, Sapcd1, Pygo2, C20ORF24, Pla2r1, Dapp1, Fate1, Mapk6, Palld, Glg1, Glo1, Lifr, Irag1, Sp5, Rbm4, Atg14, Sh2d1a, Aifm2, ZNF780B, Frmd6, Rab3b, Rubcn,
Mtmr9, Zdbf2, Fam3d, Gsg1, Tmem129, Pdzd8, Bcat1, Map7d2, Mtx3, Ncbp3, Atp1b3, Orai2, Ergic1, Dcx, Tnni1, Dcbld2, Tmem43, Adk, Il13ra1, Pi15, C15ORF39, Fut9, Tal1, Fnip1, Gpc6,
Cdc14b, Col26a1, Trmt6, Tlk1, Mier3, Adrb1, C1ORF21, Ndrg3, Fam135a, C2ORF88, Hivep2, Phc1, Alcam, Dpysl3, Slc35a5, Mthfr, Ssx2ip, Slc25a15, Sirpa, ZNF395, Cast, Syt15, Nptn, Denr, Gch1,
Slc19a2, Adgra2, Sdc1, Slc66a1, Pde11a, Kalrn, Vgll4, Stx3, Mras, C12ORF60, Pdp1, Larp1, Plxna2, Lrig1, Tfap2b, Cacna1e, Usp15, Kctd16, Rsbn1, Spock1, Pgf, Ptgfr, Frs2, Csnk1g1, Tmem220, Zfp367,
Tmem243, Ankdd1a, Kcmf1, Ptprn2, Mnat1, Pdgfb, Trim27, Dennd4c, Ube2j1, Ctps1, Ropn1, Unc5c, Cdk13, Pcsk6, Alkbh8, Rps6kl1, Nova1, Grm7, Slc60a1, Chrdl1, Scrn1, Engase, Spred1, Zbtb39, Gja1,
C19ORF73, Tceanc2, Atf7, Nucks1, Lpp, Zfp91, Rab27b, Kdm1b, Nedd4l, Mrpl42, Lrrc58, Bace1, Flnc, Tbc1d25, Ppp4r1, Frmd4a, Trem1, Scn4a, Eda, Wwtr1, Hectd4, Tmprss11a, Slc46a1, Sbf1, Cldnd1,
Ttbk1, Stk24, Slc12a3, ZNF3, Kat2b, Agr3, Capn5, Rbsn, KIAA0040, Ssbp1, Septin8, Asb17, Fcer1a, Zkscan1, Ephx4, Smarca2, Sh3tc2, Aldh18a1, Runx1, Pigm, Larp4, Zcchc2, Mlec, Atxn7l1, Sspn,
Aimp2, Slc25a23, Zbtb34, Zfp830, Aup1, Tbp, Kmt5a, Cd68, Dvl1, Jag2, Pex7, Ppm1e, Klrg1, Hmgb1, Nhlrc3, Rbm4b, Sv2b, Stxbp5l, Tmem132c, Sprn, Fsip1, Gzf1, Ptpn9, Espnl, Flvcr1,
Dip2b, Pnma2, Tram2, Cdk19, Kat14, Csnk1g3, Flrt2, Ncaph2, Foxo3, Grip1, Sack1c, Mael, Pan3, Apold1, B3glct, Rtkn, Stac, Ube4a, Kcnd2, Ralgps2, S100pbp, Krr1, Raver2, Cdx1, Fndc5,
Spaca1, Stk38, Slc30a9, C15ORF52, Ddx54, Akap6, Smchd1, Cxcl12, C1ORF158, Ipcef1, Fgfr1, Wdfy3, Ubxn2b, Btbd17, Enah, Klhdc1, Hmgn1, Ormdl1, Nr1d2, Bsdc1, Esrp1, Bend3, Ranbp2, Ramp1, Tmod2,
Kcnk2, Hoxc4, Tmem97, Sgpl1, Btla, Rgs1, Kcne1, Fnip2, Gadd45g, Cacng2, Kcnj3, Gab2, Ash1l, Dmc1, Arhgef5, Fbxo32, Dlk2, Vnn1, Amigo2, Eme1, Ccdc85c, Il11, Itgb8, Ank, Pde4d,
PBOV1, Syn1, Zswim5, Rnf170, Prkg1, Epb41l4b, Ahcyl1, Gnpnat1, Fmnl2, Dusp16, Anks1b, Clasp1, Mical3, Ak5, Elovl4, Mycbp, Rab11fip4, Sh3bp5l, Ccdc148, Pcnp, Tcp11l2, Pask, Mex3c, Wdr33, Mcf2l,
Nedd1, Thy1, Pdcd2, Il6ra, Foxn3, Cdc42se2, Tmem121b, Plxna4, Six4, Cox7b, Osbpl1a, Agpat5, Synm, Mon2, Tlcd5, Fam216b, Pcdhb13, Rassf3, Hoxa1, Tcfl5, Shroom3, Mfsd6, Stbd1, Ahctf1, Gabrb2,
Aktip, Erp44, Ift20, Slc2a13, Agps, Fzd5, Golm2, Cbfb, Abl2, Sash1, Phtf2, Acaca, Slc30a7, Garem2, Vps36, Mcc, Gpat4, Tmem65, Ndfip2, Jakmip3, Slc6a4, Tspan11, Sp1, Zkscan2, Ncmap,
Stc2, Ogn, Bbx, Aagab, Tcof1, Dspp, Nmd3, Ppargc1b, Bach2, Aqp4, Vsir, Sdc3, Trp53inp1, Pag1, Htr2c, ZNF780A, Rnf13, Pafah1b1, Slc6a20b, Map3k2, Rmdn3, SLCO1B1, Cmtm4, Tfec, Rasa3,
CYP2C18, Zdhhc23, Oxct1, Jam3, Prr7, Kdsr, Fbxl22, Ablim2, Pou2f1, Plekhh1, Errfi1, Txndc16, Otx2, Kif13b, Mtpn, Gpr137c, Ntsr1, Stx1a, Ric1, Faf2, Foxn2, Fermt1, Rabl2, Uvrag, Mgrn1,
Tet2, Pld5, Mtss2, Casq2, Tceal6, Adam12, Bcorl1, Mtdh, Phf14, Agmo, Actbl2, Zkscan5, Agfg1, Jmjd6, Nabp1, Setbp1, Ythdf3, Slc38a12, Kbtbd13, Ifna2, Igf1r, Myo1b, Cdc27, Usp13, Nptx1,
Enc1, Sptb, Ccne2, D5Ertd579e, Gda, Tmem248, Xpa, Arhgap26, Man1a2, Chn2, Zbtb20, Pkhd1, Ifna4, Pde6h, Tmem183a, Ptchd1, Dalrd3, Kat7, Eny2, Mmgt1, Kpna4, HLA-DQB1, Tapt1, Fryl, Wwp2,
Naa38, Fmnl3, Arfgef1, Ldlrad4, Egfr, Clrn1, Sacm1l, Tmem167
